Organism: Mus musculus
Source: miEAA, MNDR mature

microRNAs (1):
mmu-miR-15b-5p

microRNA set: von Willebrand's disease
